sarcoplasmic reticulum
Canis lupus familiaris, Gene Ontology annotations

A fine reticular network of membrane-limited elements that pervades the sarcoplasm of a muscle cell; continuous over large portions of the cell and with the nuclear envelope; that part of the endoplasmic reticulum specialized for calcium release, uptake and storage.

Identifier: GO:0016529
Parent terms: is a endoplasmic reticulum; part of sarcoplasm
Child terms with annotated genes: longitudinal sarcoplasmic reticulum (1); terminal cisterna (2); sarcoplasmic reticulum membrane (29); sarcoplasmic reticulum lumen (5)
Aspect: cellular component
Evidence codes: IBA biological aspect of ancestor; IDA direct assay; IEA electronic annotation; ISS sequence or structural similarity

Genes annotated directly (7):
- CASQ1 (calsequestrin 1): located in, IEA; ISS
- CASQ2 (calsequestrin 2): located in, IDA (part of heart left ventricle) PMID:9287354; IEA
- COL6A1 (collagen type VI alpha 1 chain): is active in, IEA
- H6PD (hexose-6-phosphate dehydrogenase/glucose 1-dehydrogenase): is active in, IEA
- HRC (histidine rich calcium binding protein): is active in, IEA
- SYNE1 (spectrin repeat containing nuclear envelope protein 1): is active in, IBA
- TRDN (triadin): located in, IDA (part of heart left ventricle) PMID:9287354; IEA

Genes annotated directly: located in, IEA (19):
- MTMR12 (myotubularin related protein 12)
- HSF4 (heat shock transcription factor 4)
- POMT1 (protein O-mannosyltransferase 1)
- CMYA5 (cardiomyopathy associated 5)
- RYR2 (ryanodine receptor 2)
- SCAMPER (sphingolipid Ca2+ release mediating protein of endoplasmic reticulum)
- RYR1 (ryanodine receptor 1)
- ATP2A2 (ATPase sarcoplasmic/endoplasmic reticulum Ca2+ transporting 2)
- FKBP1B (FKBP prolyl isomerase 1B)
- THBS1 (thrombospondin 1)
- LOC119880472 (peptidyl-prolyl cis-trans isomerase FKBP1B)
- TMEM38A (transmembrane protein 38A)
- SLC30A7 (solute carrier family 30 member 7)
- THBS4 (thrombospondin 4)
- RASD1 (ras related dexamethasone induced 1)
- NOS1 (nitric oxide synthase 1)
- ANK1 (ankyrin 1)
- XDH (xanthine dehydrogenase)
- LOC487974 (myotubularin-related protein 12-like)

Genes annotated directly: is active in, IBA | located in, IEA (9):
- PLN (phospholamban)
- JPH1 (junctophilin 1)
- ITPR2 (inositol 1,4,5-trisphosphate receptor type 2)
- AKAP6 (A-kinase anchoring protein 6)
- A0A8I3RRG9
- S100A1 (S100 calcium binding protein A1)
- HAX1 (HCLS1 associated protein X-1)
- SYNE2 (spectrin repeat containing nuclear envelope protein 2)
- JPH2 (junctophilin 2)

Further genes annotated to more specific terms (17):
CALU, RYR3, TMEM38B, HSP90B1, CAMK2G, CAMK2D, KLHL41, CAMK2B, LOC119881669, DMPK, ATP2A1, REEP5, CALR, DHRS7C, CAMK2A, FKBP1A, ATP2A3
